Set: CAKI-1
Species: Homo sapiens
Database: Harmonizome dataset Sanger Dependency Map Cancer Cell Line Proteomics
Description: cell line derived from Kidney Carcinoma Metastasis (Cell Model Passports, SIDM00941)
Link: https://cellmodelpassports.sanger.ac.uk/passports/SIDM00941
Set type: cell line
Association: gene-cell line associations by differential expression of genes across cell lines
Measurement: protein expression by mass spectrometry

Higher abundance (99):
ACBD3, ADD1, AGA, AKR1B1, ARFGAP1, BICC1, BLOC1S4, BRAT1, CACNA1F, CAPZA2, CAPZB, CLTA, CNOT11, COG1, COL4A1, COL4A2, CRTC2, CRYZ, DHX29, DNAH8, EEA1, EFCAB14, EGLN1, EHMT2, FGF2,
FHL2, FSTL1, GCLC, GCSH, GET4, GLS, GMEB1, GUK1, HDGF, IL18R1, ISG20L2, ITGB1, ITM2B, KIN, LACTB2, LAMTOR5, LOC101928860, LOC646034, LPP, MAOA, MAP2K6, MED21, MGAT1, MICAL3, MID1,
MPZL1, MTDH, NDRG2, NOP53, PAWR, PDXK, PGAM1, PGRMC2, POU6F2, PPP4C, PPWD1, PRKCA, PTPRS, PVR, RBBP6, RFX5, RIPK2, RPGRIP1L, RXRB, SCARB1, SDCBP, SEMA5B, SETD7, SIPA1, SLC30A9,
SLC34A2, SORBS1, SPPL2A, TAB2, TAF6, TANK, TCEAL3, TECPR2, TFG, TMSB10, TPCN1, TPD52L2, TPM3, TRAM1, TRIP10, TUBB4B, UGDH, URM1, VLDLR, VPS26A, WDHD1, WDR76, YWHAZ, ZWILCH

Lower abundance (98):
- SRA1 (steroid receptor RNA activator 1)
- HLA-E (major histocompatibility complex, class I, E)
- GNL2 (G protein nucleolar 2)
- PLEKHA1 (pleckstrin homology domain containing A1)
- UTP18 (UTP18 small subunit processome component)
- MKI67 (marker of proliferation Ki-67)
- TPRKB (TP53RK binding protein)
- CPSF4 (cleavage and polyadenylation specific factor 4)
- MCC (MCC regulator of Wnt signaling pathway)
- PNKP (polynucleotide kinase 3'-phosphatase)
- EXOSC5 (exosome component 5)
- SUGP1 (SURP and G-patch domain containing 1)
- FADS2 (fatty acid desaturase 2)
- MAPK15 (mitogen-activated protein kinase 15)
- SPOUT1 (SPOUT domain containing methyltransferase 1)
- VPS72 (vacuolar protein sorting 72 homolog)
- RPRD1A (regulation of nuclear pre-mRNA domain containing 1A)
- MUL1 (mitochondrial E3 ubiquitin protein ligase 1)
- EXOSC3 (exosome component 3)
- NSA2 (NSA2 ribosome biogenesis factor)
- USP39 (ubiquitin specific peptidase 39)
- TOP2A (DNA topoisomerase II alpha)
- SMU1 (SMU1 DNA replication regulator and spliceosomal factor)
- CDC5L (cell division cycle 5 like)
- CTNNBL1 (catenin beta like 1)
- FRG1 (FSHD region gene 1)
- CCDC134 (coiled-coil domain containing 134)
- GINS2 (GINS complex subunit 2)
- CPSF1 (cleavage and polyadenylation specific factor 1)
- GGCX (gamma-glutamyl carboxylase)
- DPP7 (dipeptidyl peptidase 7)
- UTP15 (UTP15 small subunit processome component)
- DPP9 (dipeptidyl peptidase 9)
- SMARCE1 (SWI/SNF related BAF chromatin remodeling complex subunit E1)
- TRMT1L (tRNA methyltransferase 1L)
- STX18 (syntaxin 18)
- NDUFS7 (NADH:ubiquinone oxidoreductase core subunit S7)
- DDX24 (DEAD-box helicase 24)
- PLRG1 (pleiotropic regulator 1)
- PINX1 (PIN2 (TERF1) interacting telomerase inhibitor 1)
- WWP2 (WW domain containing E3 ubiquitin protein ligase 2)
- ZNF280C (zinc finger protein 280C)
- SLC8A1 (solute carrier family 8 member A1)
- LAMA1 (laminin subunit alpha 1)
- MTA1 (metastasis associated 1)
- SLX9 (SLX9 ribosome biogenesis factor)
- CDCA3 (cell division cycle associated 3)
- C20orf204 (chromosome 20 open reading frame 204)
- PPIL1 (peptidylprolyl isomerase like 1)
- NLRP1 (NLR family pyrin domain containing 1)
- RBM6 (RNA binding motif protein 6)
- RACGAP1 (Rac GTPase activating protein 1)
- CHERP (calcium homeostasis endoplasmic reticulum protein)
- STXBP1 (syntaxin binding protein 1)
- GCAT (glycine C-acetyltransferase)
- HNRNPA0 (heterogeneous nuclear ribonucleoprotein A0)
- ANAPC7 (anaphase promoting complex subunit 7)
- CASC3 (CASC3 exon junction complex subunit)
- RDH11 (retinol dehydrogenase 11)
- NGLY1 (N-glycanase 1)
- PLCG1 (phospholipase C gamma 1)
- CYP51A1 (cytochrome P450 family 51 subfamily A member 1)
- TRAPPC4 (trafficking protein particle complex subunit 4)
- CEP57 (centrosomal protein 57)
- SPATS2 (spermatogenesis associated serine rich 2)
- CCDC97 (coiled-coil domain containing 97)
- EEF2K (eukaryotic elongation factor 2 kinase)
- SNRNP200 (small nuclear ribonucleoprotein U5 subunit 200)
- CGGBP1 (CGG triplet repeat binding protein 1)
- RFC1 (replication factor C subunit 1)
- FOXRED1 (FAD dependent oxidoreductase domain containing 1)
- SEH1L (SEH1 like nucleoporin)
- NUDT16 (nudix hydrolase 16)
- LOC101927523
- GNE (glucosamine (UDP-N-acetyl)-2-epimerase/N-acetylmannosamine kinase)
- SART1 (spliceosome associated factor 1, recruiter of U4/U6.U5 tri-snRNP)
- RBM27 (RNA binding motif protein 27)
- ELMO1 (engulfment and cell motility 1)
- MAP3K3 (mitogen-activated protein kinase kinase kinase 3)
- CD2BP2 (CD2 cytoplasmic tail binding protein 2)
- SRSF5 (serine and arginine rich splicing factor 5)
- ADO (2-aminoethanethiol dioxygenase)
- RNF220 (ring finger protein 220)
- FILIP1 (filamin A interacting protein 1)
- GRN (granulin precursor)
- CRYAB (crystallin alpha B)
- ZNF296 (zinc finger protein 296)
- ARL6IP6 (ARF like GTPase 6 interacting protein 6)
- SMC6 (structural maintenance of chromosomes 6)
- CRNKL1 (crooked neck pre-mRNA splicing factor 1)
- LYRM4 (LYR motif containing 4)
- TP53I3 (tumor protein p53 inducible protein 3)
- RCL1 (RNA terminal phosphate cyclase like 1)
- RNPS1 (RNA binding protein with serine rich domain 1)
- LRRC34 (leucine rich repeat containing 34)
- RAB24 (RAB24, member RAS oncogene family)
- LYRM7 (LYR motif containing 7)
- FBXO22 (F-box protein 22)
